brush border membrane
Drosophila melanogaster, Gene Ontology annotations

The portion of the plasma membrane surrounding the brush border.

Identifier: GO:0031526
Parent terms: is a cell projection membrane; part of brush border; part of apical plasma membrane
Aspect: cellular component
Evidence codes: IBA biological aspect of ancestor; IDA direct assay

Genes annotated directly (3):
- Cad99C (Cadherin 99C): colocalizes with, IDA PMID:25639794
- cta (concertina): is active in, IBA
- pHCl-2 (pH-sensitive chloride channel 2): located in, IDA PMID:32269334
